esomeprazole
Homo sapiens, Harmonizome dataset Guide to Pharmacology Chemical Ligands of Receptors

A 5-methoxy-2-{[(4-methoxy-3,5-dimethylpyridin-2-yl)methyl]sulfinyl}-1H-benzimidazole that has S configuration at the sulfur atom. An inhibitor of gastric acid secretion, it is used (generally as its sodium or magnesium salt) for the treatment of gastro-oesophageal reflux disease, dyspepsia, peptic ulcer disease, and Zollinger-Ellison syndrome. (Chemical Entities of Biological Interest Ontology, CHEBI_50275)

Link: http://www.guidetopharmacology.org/GRAC/LigandDisplayForward?ligandId=5488
Set type: ligand (chemical)
Association: receptor-ligand (chemical) associations by expert curation
Measurement: association by literature curation

Genes (1):
ATP4A
